Organism: Homo sapiens
Source: miEAA, GO Annotations indirect mature

microRNAs (271):
hsa-miR-3689a-3p, hsa-miR-9500, hsa-miR-8059, hsa-miR-29b-2-5p, hsa-miR-16-5p, hsa-miR-532-3p, hsa-miR-92b-5p, hsa-miR-1285-3p, hsa-miR-548ai, hsa-miR-4650-5p, hsa-miR-33b-5p, hsa-miR-4531, hsa-miR-4441, hsa-miR-1255b-5p, hsa-miR-3199, hsa-miR-8052, hsa-miR-4725-3p, hsa-miR-33a-5p, hsa-miR-6825-5p, hsa-miR-650, hsa-miR-6797-5p, hsa-miR-22-3p, hsa-miR-4285, hsa-miR-7160-5p, hsa-miR-3139,
hsa-miR-4471, hsa-miR-24-1-5p, hsa-miR-6823-5p, hsa-miR-769-5p, hsa-miR-8068, hsa-miR-3154, hsa-miR-3148, hsa-miR-6787-5p, hsa-miR-5008-5p, hsa-miR-4781-5p, hsa-miR-612, hsa-miR-3155b, hsa-miR-6127, hsa-miR-30b-3p, hsa-miR-588, hsa-miR-6791-3p, hsa-miR-6515-5p, hsa-miR-3187-5p, hsa-miR-205-3p, hsa-miR-6828-5p, hsa-miR-647, hsa-miR-548ag, hsa-miR-6816-5p, hsa-miR-6085, hsa-miR-3187-3p,
hsa-miR-194-3p, hsa-miR-6165, hsa-miR-6720-5p, hsa-miR-1260a, hsa-miR-3612, hsa-miR-708-5p, hsa-miR-598-3p, hsa-miR-193b-3p, hsa-miR-6794-5p, hsa-miR-542-3p, hsa-miR-3937, hsa-miR-4745-5p, hsa-miR-6851-5p, hsa-miR-193a-3p, hsa-miR-6876-5p, hsa-miR-6820-5p, hsa-miR-6821-5p, hsa-miR-3136-3p, hsa-miR-1539, hsa-miR-3934-3p, hsa-miR-296-3p, hsa-miR-4271, hsa-miR-6829-3p, hsa-miR-3133, hsa-miR-4264,
hsa-miR-30a-5p, hsa-miR-1227-5p, hsa-miR-3192-5p, hsa-miR-761, hsa-miR-6757-5p, hsa-miR-30d-5p, hsa-miR-6734-5p, hsa-miR-4311, hsa-miR-7111-5p, hsa-miR-4510, hsa-miR-548s, hsa-miR-30b-5p, hsa-miR-6785-5p, hsa-miR-449b-3p, hsa-miR-1273h-5p, hsa-miR-6780a-5p, hsa-miR-4530, hsa-miR-4516, hsa-miR-6778-3p, hsa-miR-493-3p, hsa-miR-4260, hsa-miR-92a-3p, hsa-miR-6506-5p, hsa-miR-4716-3p, hsa-miR-6882-3p,
hsa-miR-4435, hsa-miR-338-3p, hsa-miR-4697-5p, hsa-miR-3619-5p, hsa-miR-7155-3p, hsa-miR-504-3p, hsa-miR-4709-5p, hsa-miR-671-5p, hsa-miR-412-3p, hsa-miR-4722-5p, hsa-miR-3189-3p, hsa-miR-3126-5p, hsa-miR-873-5p, hsa-miR-3155a, hsa-miR-7977, hsa-miR-6799-5p, hsa-miR-4481, hsa-miR-5189-5p, hsa-miR-7160-3p, hsa-miR-2115-3p, hsa-miR-6779-5p, hsa-miR-3173-3p, hsa-miR-6890-3p, hsa-miR-8085, hsa-miR-4478,
hsa-miR-665, hsa-miR-7106-5p, hsa-miR-6133, hsa-miR-765, hsa-miR-6877-5p, hsa-miR-4734, hsa-miR-6754-5p, hsa-miR-586, hsa-miR-6829-5p, hsa-miR-1908-5p, hsa-miR-1237-5p, hsa-miR-1224-3p, hsa-miR-4488, hsa-miR-4728-5p, hsa-miR-4270, hsa-miR-7847-3p, hsa-miR-3661, hsa-miR-6883-5p, hsa-miR-4779, hsa-miR-15b-5p, hsa-miR-3911, hsa-miR-5187-5p, hsa-miR-1264, hsa-miR-6130, hsa-miR-485-5p,
hsa-miR-4302, hsa-miR-6721-5p, hsa-miR-4700-3p, hsa-miR-5197-3p, hsa-miR-548ba, hsa-miR-5196-5p, hsa-miR-149-3p, hsa-miR-6760-5p, hsa-miR-548c-3p, hsa-miR-3196, hsa-miR-5703, hsa-miR-5000-3p, hsa-miR-1226-5p, hsa-miR-5698, hsa-miR-6129, hsa-miR-604, hsa-miR-6499-3p, hsa-miR-6731-5p, hsa-miR-6884-5p, hsa-miR-6777-5p, hsa-miR-574-5p, hsa-miR-6724-5p, hsa-miR-4476, hsa-miR-626, hsa-miR-4723-5p,
hsa-miR-6773-5p, hsa-miR-4515, hsa-miR-6875-5p, hsa-miR-7515, hsa-miR-4690-5p, hsa-miR-3180, hsa-miR-1295a, hsa-miR-3929, hsa-miR-6889-5p, hsa-miR-513b-3p, hsa-miR-6786-3p, hsa-miR-3180-3p, hsa-miR-30c-5p, hsa-miR-4749-5p, hsa-miR-6891-5p, hsa-miR-4443, hsa-miR-186-5p, hsa-miR-484, hsa-miR-7-5p, hsa-miR-195-5p, hsa-miR-6755-5p, hsa-miR-6836-3p, hsa-miR-10a-5p, hsa-miR-4267, hsa-miR-185-3p,
hsa-miR-6844, hsa-miR-6512-3p, hsa-miR-5693, hsa-miR-7851-3p, hsa-miR-126-3p, hsa-miR-4663, hsa-miR-4796-3p, hsa-miR-26b-5p, hsa-miR-140-3p, hsa-miR-1292-5p, hsa-miR-3664-3p, hsa-miR-625-5p, hsa-miR-1255a, hsa-miR-4691-3p, hsa-miR-6781-5p, hsa-miR-181a-2-3p, hsa-miR-4436a, hsa-miR-5700, hsa-miR-6834-5p, hsa-miR-28-5p, hsa-miR-3202, hsa-miR-296-5p, hsa-miR-6509-3p, hsa-miR-184, hsa-miR-663a,
hsa-miR-4755-3p, hsa-miR-1249-5p, hsa-miR-658, hsa-miR-3135a, hsa-miR-3179, hsa-miR-6762-3p, hsa-miR-219b-5p, hsa-miR-383-3p, hsa-miR-4701-5p, hsa-miR-4475, hsa-miR-3689d, hsa-miR-4706, hsa-miR-223-3p, hsa-miR-3065-3p, hsa-miR-551b-5p, hsa-miR-4434, hsa-miR-631, hsa-miR-6846-3p, hsa-miR-3689c, hsa-miR-1260b, hsa-miR-619-5p, hsa-miR-3611, hsa-miR-4704-3p, hsa-miR-15a-5p, hsa-miR-214-3p,
hsa-miR-6870-5p, hsa-miR-6853-5p, hsa-miR-4797-5p, hsa-miR-6780b-5p, hsa-miR-4697-3p, hsa-miR-6728-5p, hsa-miR-6860, hsa-miR-5186, hsa-miR-4711-5p, hsa-miR-4668-5p, hsa-miR-132-5p, hsa-miR-570-5p, hsa-miR-24-2-5p, hsa-miR-122-5p, hsa-miR-6813-5p, hsa-miR-3689b-3p, hsa-miR-4747-5p, hsa-miR-30e-5p, hsa-miR-6854-5p, hsa-miR-5195-5p, hsa-miR-5584-5p

microRNA set: tyrosine transport (GO:0015828)
